methenyltetrahydrofolate cyclohydrolase activity
Rattus norvegicus, Gene Ontology annotations

Catalysis of the reaction: 5,10-methenyltetrahydrofolate + H2O = 10-formyltetrahydrofolate.

Identifier: GO:0004477
Synonyms: 5,10-methenyl-THF cyclohydrolase activity
Parent terms: is a cyclohydrolase activity
Aspect: molecular function
Evidence codes: EXP inferred from experiment; IBA biological aspect of ancestor; IEA electronic annotation; ISO sequence orthology; ISS sequence or structural similarity

Genes annotated directly (4):
- Mthfd2 (methylenetetrahydrofolate dehydrogenase (NADP+ dependent) 2, methenyltetrahydrofolate cyclohydrolase): enables, IEA; ISO
- Mthfd2l (methylenetetrahydrofolate dehydrogenase (NADP+ dependent) 2-like): enables, EXP PMID:24733394; IEA; IBA
- Mthfd1-ps1 (methylenetetrahydrofolate dehydrogenase, cyclohydrolase and formyltetrahydrofolate synthetase 1, pseudogene 1): enables, IEA; ISS; IBA; ISO
- Mthfd1 (methylenetetrahydrofolate dehydrogenase, cyclohydrolase and formyltetrahydrofolate synthetase 1): enables, IEA; ISS; IBA; ISO
